GO term: flavonol biosynthetic process
Species: Arabidopsis thaliana
Database: Gene Ontology annotations
Description: The chemical reactions and pathways resulting in the formation of flavonols, a member of a class of vascular pigments formed by consecutive oxidative processes from the flavonoid intermediates flavanones and dihydroflavonols. Flavonols are the most widespread of the flavonoids and have a wide array of physiological activities.
Identifier: GO:0051555
Parent terms: is a flavone biosynthetic process; is a flavonol metabolic process
Aspect: biological process
Evidence codes: IBA biological aspect of ancestor; IDA direct assay; IEA electronic annotation; IMP mutant phenotype

Genes annotated directly (10):
- AT1G06000 (UDP-Glycosyltransferase superfamily protein): acts upstream of or within, IDA PMID:17314094 | involved in, IBA
- AT2G22960 (alpha/beta-Hydrolases superfamily protein): acts upstream of or within, IMP PMID:27545969
- MYB11 (myb domain protein 11): acts upstream of or within, IMP PMID:17419845
- MYB111 (myb domain protein 111): acts upstream of or within, IMP PMID:17419845
- MYB12 (myb domain protein 12): involved in, IMP PMID:17419845
- OMT1 (O-methyltransferase 1): acts upstream of or within, IDA PMID:10700397
- RHM1 (rhamnose biosynthesis 1): acts upstream of or within, IMP PMID:18567791 | involved in, IMP PMID:18757557; IBA
- UGT73B2 (UDP-glucosyltransferase 73B2): acts upstream of or within, IDA PMID:14697269 | involved in, IBA
- UGT73C6 (UDP-glucosyl transferase 73C6): acts upstream of or within, IDA PMID:12900416; IMP PMID:12900416
- UGT78D1 (UDP-glucosyl transferase 78D1): acts upstream of or within, IDA PMID:12900416; IMP PMID:12900416 | involved in, IBA

Genes annotated directly: involved in, IBA (9):
- RHM3 (rhamnose biosynthesis 3)
- AT5G17040 (UDP-Glycosyltransferase superfamily protein)
- UGT73B5 (UDP-glucosyl transferase 73B5)
- UGT78D3 (UDP-glucosyl transferase 78D3)
- UGT73B3 (UDP-glucosyl transferase 73B3)
- MUM4 (NAD-dependent epimerase/dehydratase family protein)
- UGT73B1 (UDP-glucosyl transferase 73B1)
- UGT73B4 (UDP-glycosyltransferase 73B4)
- UGT78D2 (UDP-glucosyl transferase 78D2)

Genes annotated directly: involved in, IEA (6):
- FLS1 (flavonol synthase 1)
- FLS2
- FLS3 (flavonol synthase 3)
- FLS4 (flavonol synthase 4)
- FLS5 (flavonol synthase 5)
- FLS6 (flavonol synthase 6)
